Gene list: melanoma; nevus; skin neoplasms
Species: Homo sapiens
Database: Harmonizome dataset GAD Gene-Disease Associations
Description: disease cluster belonging to disease group cancer (Genetic Association Database)
Set type: disease
Association: gene-disease associations curated from genetic association studies
Measurement: genetic association by data aggregation from genome-wide association and other genetic association studies

Genes (24):
ACO1 BRAF CDKN2A CDKN2B CDKN2B-AS1 IFNA1 IFNA10 IFNA14 IFNA16 IFNA17 IFNA2 IFNA21 IFNA5 IFNA6 IFNA8 IFNB1 IFNE IFNK IFNW1 IRF4 KLHL9 MTAP PLAA TUSC1
